Organism: Mus musculus
Source: CellMarker 2.0
Tissue: Undefined
Condition: Undefined

Marker genes (18):
- Cd244a (CD244 molecule A): experiment (PMID 33414263)
- Cd44 (CD44 antigen): experiment (PMID 33414263)
- Cd69 (CD69 antigen): experiment (PMID 33414263)
- Eomes (eomesodermin): experiment (PMID 33414263)
- Havcr2 (hepatitis A virus cellular receptor 2): experiment (PMID 34642245)
- Il2rb (interleukin 2 receptor, beta chain): reported as CD122; experiment (PMID 33414263)
- Itga4 (integrin alpha 4): experiment (PMID 33414263)
- Klrg1 (killer cell lectin-like receptor subfamily G, member 1): experiment (PMID 33414263)
- Klrk1 (killer cell lectin-like receptor subfamily K, member 1): experiment (PMID 33414263)
- Lag3 (lymphocyte-activation gene 3): experiment (PMID 34642245)
- Ly6a (lymphocyte antigen 6 family member A): experiment (PMID 33414263)
- Ly6c1 (lymphocyte antigen 6 family member C1): experiment (PMID 33414263)
- Mki67 (antigen identified by monoclonal antibody Ki 67): reported as Ki67; experiment (PMID 33414263)
- Nfe2l2 (nuclear factor, erythroid derived 2, like 2): reported as Nrf2; experiment (PMID 34642245)
- Nr4a1 (nuclear receptor subfamily 4, group A, member 1): experiment (PMID 33414263)
- Pdcd1 (programmed cell death 1): reported as PD-1; experiment (PMID 34642245)
- Sell (selectin, lymphocyte): reported as CD62L; experiment (PMID 33414263)
- Sod1 (superoxide dismutase 1, soluble): experiment (PMID 34642245)

Cell type: CD8+ T cell, Undefined, Undefined
Cell Ontology: CL:0000625
Papers: Differences in TCR repertoire and T cell activation underlie the divergent outcomes of antitumor immune responses in tumor-eradicating versus tumor-progressing hosts. Journal for immunotherapy of cancer 2021 (PMID 33414263) | Single-cell sequencing reveals antitumor characteristics of intratumoral immune cell in old mice. Journal for immunotherapy of cancer 2021 (PMID 34642245)
